GOBP_REGULATION_OF_POSTSYNAPTIC_NEUROTRANSMITTER_RECEPTOR_DIFFUSION_TRAPPING
Mus musculus, MSigDB 2026.2.Mm, GO biological process

regulation of postsynaptic neurotransmitter receptor diffusion trapping

Exact source: GO:0150054

Members (5):
- Zdhhc2 (zinc finger, DHHC domain containing 2)
- Mmp9 (matrix metallopeptidase 9)
- Itgb3 (integrin beta 3)
- Itgb1 (integrin beta 1 (fibronectin receptor beta))
- Rdx (radixin)
